Compounds and their targets, Probes & Drugs
Organism: Homo sapiens

XM-323: GAG-POL (biochemical pActivity 7.68)
EFAVIRENZ: GAG-POL (biochemical pActivity 7.7); RORC (biochemical pActivity 4.55); FTL (biochemical pActivity 4.95)
BMS-955176: GAG-POL (biochemical pActivity 7.83); GAG (biochemical pActivity 8.49)
BI-2540: GAG-POL (biochemical pActivity 7.92; cellular pActivity 8.86)
ULONIVIRINE: GAG-POL (biochemical pActivity 8.1)
AG-1284: GAG-POL (biochemical pActivity 8.1); POL (biochemical pActivity 8.1)
INDINAVIR: GAG-POL (biochemical pActivity 8.27); REP (biochemical pActivity 4.5)
Tenofovir exalidex: GAG-POL (biochemical pActivity 8.36); POL (inhibitor; drug target)
SAQUINAVIR: GAG-POL (biochemical pActivity 8.7)
NELFINAVIR: GAG-POL (biochemical pActivity 8.92); REP (biochemical pActivity 4.38)
RITONAVIR: GAG-POL (biochemical pActivity 9.15)
KYNOSTATIN-272: GAG-POL (biochemical pActivity 9.22)
ATAZANAVIR: GAG-POL (biochemical pActivity 9.43); UGT1A1 (biochemical pActivity 6.1)
PALINAVIR: GAG-POL (biochemical pActivity 9.46)
XM-412: GAG-POL (biochemical pActivity 9.47)
DARUNAVIR: GAG-POL (biochemical pActivity 9.62)
LOPINAVIR: GAG-POL (biochemical pActivity 9.73); REP (biochemical pActivity 4.82)
CABOTEGRAVIR: GAG-POL (inhibitor)
NAVURIDINE: GAG-POL (inhibitor)
FOZIVUDINE TIDOXIL: GAG-POL (inhibitor)
RALURIDINE: GAG-POL (inhibitor)
LODENOSINE: GAG-POL (inhibitor)
TMC-310911: GAG-POL (inhibitor)
GW810781: GAG-POL (inhibitor)
LASINAVIR: GAG-POL (inhibitor)
Imifoplatin: GAG-POL (inhibitor)
UC-84: GAG-POL (modulator)
UC-38: GAG-POL (modulator)
ACRIFLAVINE: GAG-POL (modulator)
LOBUCAVIR: GAG-POL (modulator)
Fosdevirine: GAG-POL (modulator)
RMC-113: GAK (biochemical pActivity 5.12)
LP-935509: GAK (biochemical pActivity 6.14); BMP2K (biochemical pActivity 7.48); AAK1 (inhibitor; biochemical pActivity 9.05; cellular pActivity 8.55)
GAK inhibitor 2: GAK (biochemical pActivity 7.62; cellular pActivity 7.62)
PKN3-IN-1: GAK (biochemical pActivity 8.12)
OD36: GAK (biochemical pActivity 8.42; cellular pActivity 10.22); RIPK2 (inhibitor; biochemical pActivity 8.28; cellular pActivity 9.62)
(+)-5-deoxyadeenophorine: GAL1 (biochemical pActivity 5.19); GLB1 (biochemical pActivity 4.47)
iKIX1: GAL11 (biochemical pActivity 5.62)
PD194326: GALA (inhibitor; covalent)
PD195595: GALA (inhibitor; covalent)
